Organism: Gallus gallus
Source: Gene Ontology annotations
Aspect: molecular function
Evidence codes: IBA biological aspect of ancestor; IEA electronic annotation

Genes annotated directly (2):
- RELN (reelin): enables, IEA; IBA
- APOA5 (apolipoprotein A5): enables, IEA

Further genes annotated to more specific terms (15):
- CLU (clusterin)
- PCSK9 (proprotein convertase subtilisin/kexin type 9)
- SNX17 (sorting nexin 17)
- LDLRAP1
- APOC3 (apolipoprotein C3)
- PICALM (phosphatidylinositol binding clathrin assembly protein)
- APOB (apolipoprotein B)
- LANCL1 (LanC like 1)
- LRPAP1 (LDL receptor related protein associated protein 1)
- MESDC2 (mesoderm development candidate 2)
- SACS (sacsin molecular chaperone)
- APOA1 (apolipoprotein AI)
- CLTC (clathrin heavy chain)
- HSP90B1 (heat shock protein 90 beta family member 1)
- DNAJA1 (DnaJ heat shock protein family (Hsp40) member A1)

GO term: lipoprotein particle receptor binding
Binding to a lipoprotein particle receptor.
Identifier: GO:0070325
Parent terms: is a signaling receptor binding
Child terms with annotated genes: low-density lipoprotein particle receptor binding (14); very-low-density lipoprotein particle receptor binding (3); high-density lipoprotein particle receptor binding (2)
